Drugs and their targets in the Therapeutic Target Database (DSigDB)
Organism: Homo sapiens
Each line gives the genes, then the name.

inhibitor of CYP51A1; drug s of CYP51A1 -> Voriconazole
inhibitor of CYP51A1; drug s of CYP51A1 -> ketoconazole
inhibitor of CYP51A1; drug s of CYP51A1 -> Prokanazol
inhibitor of CYP51A1; drug s of CYP51A1 -> econazole
inhibitor of CYP51A1; drug s of CYP51A1 -> miconazole
inhibitor of CYP51A1; drug s of CYP51A1 -> bifonazole
inhibitor of CYP51A1 -> CP-320626
inhibitor of CYP51A1; drug s of CYP51A1 -> oxiconazole
inhibitor of CYP51A1; drug s of CYP51A1 -> tioconazole
inhibitor of CYP51A1 -> ANALOGUE A
inhibitor of CYP51A1; drug s of CYP51A1 -> Sertaconazole
inhibitor of CYP51A1; drug s of CYP51A1 -> Butoconazole
antagonist of CYSLTR1; drug s of CYSLTR1 -> Pranlukast
antagonist of CYSLTR1; drug s of CYSLTR1 -> montelukast
antagonist of CYSLTR1; drug s of CYSLTR1 -> zafirlukast
antagonist of CYSLTR1; drug s of CYSLTR1 -> Cinalukast
inhibitor of CYTB -> 5-HEPTYL-6-HYDROXY-1,3-BENZOTHIAZOLE-4,7-DIONE
inhibitor of CYTB -> UHDBT
inhibitor of CYTB -> Ubiquinone-2
inhibitor of CYTB -> Famoxadone
inhibitor of CYTB -> 1-hydroxy-2-nonylquinolin-1-ium-4-ol
inhibitor of DDC -> benserazide
inhibitor of DDC; drug s of DDC -> Carbidopa hydrate
activator of DDC -> Arterenone
activator of GOT1; drug s of DDC; cofactor of DDC -> PYRIDOXINE HYDROCHLORIDE
drug s of DDIT4 -> DCL000599
inhibitor of DGAT1; drug s of DGAT1 -> AZD-7687
inhibitor of DGAT1; drug s of DGAT1 -> hesperetin
inhibitor of DGAT1; drug s of DGAT1 -> PF-04620110
drug s of DGAT1 -> Pradigastat
multitarget of HCAR3, HCAR2, DGAT2; agonist of HCAR3, HCAR2; drug s of HCAR3, HCAR2, DGAT2; inhibitor of DGAT2 -> nicotinate
antagonist of MCHR1; drug s of MCHR1; inhibitor of DHCR24 -> TRIPARANOL
inhibitor of DHFR, PDF -> CHEMBL105020
inhibitor of DHFR, PDF -> TCMDC-131943
inhibitor of DHFR, PDF; drug s of DHFR, PDF -> MCB-3837
inhibitor of DHFR, PDF -> CHEMBL50379
inhibitor of DHFR, PDF -> CHEMBL1093884
inhibitor of DHFR, PDF -> NSC232965
inhibitor of DHFR, PDF -> CHEMBL318601
inhibitor of DHFR, PDF -> Cycloguanil
